chromatin (GO:0000785)
Caenorhabditis elegans, WormEnrichr library GO Cellular Component AutoRIF Predicted zscore

Set type: genes predicted for the term from their co-expression with genes already linked to it

Genes (200):
mbtr-1 sdc-1 F54D5.5 ztf-18 ctf-4 capg-2 mcm-4 F16B12.6 lag-1 ZK154.5 snfc-5 him-1 bet-2 swan-1 lex-1 chdp-1 pen-2 swsn-6 cfp-1 dpy-26 arle-14 capg-1 set-21 lin-65 C50B6.3
C41D11.3 gei-6 hrpf-2 panl-3 mrg-1 alg-2 swsn-9 mei-1 dpl-1 phf-15 F12F6.1 rif-1.1 pqe-1 nrd-1 ham-3 cdc-5L isw-1 phf-10 cec-5 pola-1 let-418 swsn-4 unc-71 adr-1 F28H6.4
jmjd-2 mcm-7 smgl-2 nasp-2 cdk-4 fcd-2 cdl-1 wdr-5.1 glel-1 jhdm-1 dcap-2 brf-1 npp-8 ssup-72 dnsn-1 ulp-2 cyb-1 pbrm-1 lsd-1 swsn-2.2 lin-35 mys-1 unc-40 ccep-97 ccar-1
hcf-1 citk-1 kle-2 tba-1 baz-2 C47E8.4 B0205.1 ska-1 rad-54.L2 ing-3 mcm-3 mig-14 pqn-65 otub-4 set-2 F10E9.3 bltp-2 sop-2 spr-5 hsr-9 mcm-10 bmk-1 icp-1 sftb-1 top-2
dpff-1 gfl-1 smc-3 C50F2.2 vps-72 tftc-3 ceh-83 xpo-1 nfi-1 efl-1 smc-4 rnr-1 swsn-7 erh-2 smk-1 sur-2 taf-3 mcd-1 hcp-6 lin-53 zen-4 R09F10.3 inx-3 ergo-1 cdc-25.2
apr-1 orc-4 C35E7.5 lin-54 mes-4 mdf-2 fzy-1 set-25 lsy-12 orc-3 htz-1 prp-8 citk-2 spt-16 eelo-1 coh-1 mis-12 athp-2 C01G6.3 attf-2 bub-3 ung-1 ced-9 vrk-1 hlh-2
ubr-5 dscc-1 cdk-1 trr-1 npp-21 bed-1 div-1 nrde-3 K09E9.3 scc-1 asd-1 tlk-1 cam-1 pig-1 ani-1 knl-1 gldr-2 rtfo-1 dsh-2 tim-1 apc-1 T07F8.4 cyk-4 cdt-1 pri-1
gon-4 ddx-17 mcm-6 pole-1 ndc-80 pcn-1 hda-3 rnh-2 emb-5 fbxl-2 npp-10 teg-4 pcmd-1 Y48G1C.8 snpc-4 tam-1 skp-1 rgr-1 plk-1 wapl-1 set-4 hel-1 patr-1 rbr-2 ced-4
